# protein-lipid complex subunit organization

Organism: Homo sapiens
Source: Harmonizome dataset GO Biological Process Annotations 2015
Set type: biological process

Any process in which macromolecules aggregate, disaggregate, or are modified, resulting in the formation, disassembly, or alteration of a protein-lipid complex. (Gene Ontology, GO_0071825)

Genes (33):
- ABCA1 (ATP binding cassette subfamily A member 1)
- ABCA5 (ATP binding cassette subfamily A member 5)
- ABCA7 (ATP binding cassette subfamily A member 7)
- ABCG1 (ATP binding cassette subfamily G member 1)
- ACSL3 (acyl-CoA synthetase long chain family member 3)
- AGT (angiotensinogen)
- AGTR1 (angiotensin II receptor type 1)
- APOA1 (apolipoprotein A1)
- APOA2 (apolipoprotein A2)
- APOA5 (apolipoprotein A5)
- APOB (apolipoprotein B)
- APOC1 (apolipoprotein C1)
- APOC2 (apolipoprotein C2)
- APOC3 (apolipoprotein C3)
- APOE (apolipoprotein E)
- APOM (apolipoprotein M)
- BIN1 (bridging integrator 1)
- CETP (cholesteryl ester transfer protein)
- DGAT1 (diacylglycerol O-acyltransferase 1)
- FECH (ferrochelatase)
- LCAT (lecithin-cholesterol acyltransferase)
- LIPC (lipase C, hepatic type)
- LIPG (lipase G, endothelial type)
- LPL (lipoprotein lipase)
- MPO (myeloperoxidase)
- PLA2G2A (phospholipase A2 group IIA)
- PLA2G7 (phospholipase A2 group VII)
- PLAGL2 (PLAG1 like zinc finger 2)
- PLTP (phospholipid transfer protein)
- SCARB1 (scavenger receptor class B member 1)
- SNX9 (sorting nexin 9)
- SOAT1 (sterol O-acyltransferase 1)
- SOAT2 (sterol O-acyltransferase 2)

Link: http://amigo.geneontology.org/amigo/term/GO:0071825
